microRNA set: establishment of protein localization to organelle
Species: Homo sapiens
Database: miEAA, miRPathDB GO Biological process mature

microRNAs (49):
- hsa-miR-27a-3p
- hsa-miR-223-3p
- hsa-miR-149-5p
- hsa-miR-744-5p
- hsa-miR-324-3p
- hsa-miR-652-3p
- hsa-miR-877-3p
- hsa-miR-668-3p
- hsa-miR-181b-5p
- hsa-miR-23a-3p
- hsa-miR-503-5p
- hsa-miR-495-3p
- hsa-miR-30a-5p
- hsa-miR-15a-5p
- hsa-miR-331-3p
- hsa-miR-92a-3p
- hsa-miR-126-3p
- hsa-miR-30c-5p
- hsa-miR-34a-5p
- hsa-miR-195-5p
- hsa-miR-15b-5p
- hsa-miR-766-3p
- hsa-miR-221-3p
- hsa-miR-365a-3p
- hsa-miR-18a-5p
- hsa-miR-484
- hsa-miR-148a-3p
- hsa-miR-195-3p
- hsa-miR-125a-5p
- hsa-miR-22-3p
- hsa-miR-378a-3p
- hsa-miR-205-5p
- hsa-miR-1180-3p
- hsa-miR-181a-5p
- hsa-miR-200a-3p
- hsa-miR-155-5p
- hsa-miR-26a-5p
- hsa-miR-29b-3p
- hsa-miR-423-3p
- hsa-miR-16-2-3p
- hsa-miR-1301-3p
- hsa-miR-141-3p
- hsa-miR-186-5p
- hsa-miR-100-5p
- hsa-miR-125b-5p
- hsa-miR-615-3p
- hsa-miR-193b-3p
- hsa-miR-1260b
- hsa-miR-16-5p
